Organism: Rattus norvegicus
Source: Rat Genome Database disease ontology annotations
Evidence codes: ISO sequence orthology; ISS sequence or structural similarity

Genes annotated directly (2):
- Ikbkg (inhibitor of nuclear factor kappa B kinase regulatory subunit gamma): ISO from CTD; ISO from OMIM; ISO PMID:10839543; 3 more
- Nsdhl (NAD(P) dependent 3-beta-hydroxysteroid dehydrogenase NSDHL): ISS from MouseDO

Disease: Bloch-Sulzberger syndrome
A genodermatosis occurring mostly in females and characterized by skin changes in three phases - vesiculobullous, verrucous papillomatous, and macular melanodermic. Hyperpigmentation is bizarre and irregular. Sixty percent of patients have abnormalities of eyes, teeth, central nervous system, and skin appendages.
Identifier: DOID:12305
Synonyms: Bloch-Siemens-Sulzberger syndrome; Bloch-Siemens syndrome; incontinentia pigmenti; incontinentia pigmenti, familial male-lethal type; Incontinentia pigmenti syndrome; incontinentia pigmenti, type II
Parent terms: is a pigmentation disease; is a Skin Abnormalities; is a Genetic Skin Diseases; is a Multiple Abnormalities
Child terms with annotated genes: hypomelanosis of Ito (1)
